# ZNF77 (zinc finger protein 77)

Organism: Homo sapiens
Source: ChEA3 tissue library, breast
Content: genes co-expressed with the factor in samples of this tissue

Co-expressed genes (300):
ZUP1, TRMT61B, HSPD1, OXSM, ZSCAN32, ZNF410, GCSHP5, NIF3L1, BTF3L4P2, KANSL2, ZNF227, FASTKD3, COP1, ZNF823, INTS14, PRELID3B, CNOT11, OTUD6B, ZNF146, AL022067.1, DHX9, PPAT, AC068533.7, LRIF1, MMADHC,
C5orf34, AC084219.2, TWF1, ENOPH1, LRPPRC, ZNF57, DPM1, RPE, GSKIP, AZIN1, TADA1, RPS3A, VBP1, RNF6, DUXAP8, CEBPZ, ALKBH1, GFM2, NUP35, NAA50, POLR1B, CHUK, ZNF887P, DHX15, CUTC,
PAIP1, PUS7, HSPA9, ZBTB6, ASNSD1, TRUB1, HSPA14, SMARCA5, ORC5, LARP4, METAP1, DCAF13, TBK1, SETD3, CDK8, ARFIP1, BORA, RMP64, C3orf38, PARG, CDC23, RRN3, SNX4, GOLGA5, RFC3,
NUP54, RINT1, RAD17, CCDC47, OSBPL11, UBA2, XPOT, RP3-468K18.6, CCT8, ZNF833P, AIFM1, MTFR1, RAD54B, MIS12, RP11-27I1.4, SOCS4, TAF7, ZNF174, PHF5A, BZW2, SELENOI, RNF139, GTF3C3, GTPBP4, ZNF35,
HNRNPA1P16, SMN2, GRSF1, PSMA6, MRPS35, MAIP1, PSMD10, NUDCD1, OSGIN2, ZFP1, SUCLA2, ZNF354A, TRMT10A, ZNF184, GNPNAT1, OR2C3, GLO1, ZNF845, ZHX1-C8orf76, NANP, ZNF223, FASTKD2, RAN, ZNF627, THAP12,
ACTL6A, DNA2, MIER3, ABCE1, PRDX1, ETF1, TMEM184C, FUBP3, VCPKMT, TFB2M, ME1, ORC3, KNSTRN, PCNPP1, ZBTB9, PIK3R4, TLCD4-RWDD3, PTGES3, CANX, COG3, TDG, DARS2, MTERF3, COPB1, LYSET,
DNAAF2, ZNF614, MSH2, KARS1, RBAK, SLC25A15, CCT3, GRPEL2, PMS2, FAF2, TOPBP1, WDSUB1, PLS1, NUP160, FAM199X, TRMT10C, AC087350.1, FAM91A1, EIF3E, NUP205, GEMIN5, MTHFD2, USP10, PRPSAP2, EIF5,
OCRL, RNGTT, EIF2S1, NSMCE2, RBM45, CATSPER3, OIP5, RACGAP1, GHITM, SAE1, TTK, MSL3B, CCNJ, PSMA1, DEPDC1B, XPO1, ARL5B, TRMT11, MRPL39, PSMD14, APIP, ZNF12, DSCC1, SEC23B, PRIM1,
ZNF287, FANCM, AP1AR, ZBTB33, NFXL1, CHCHD4, ATP5F1C, CCNT1, IARS1, MRPL15, BRMS1L, NCBP1, MBIP, NOL11, XRCC6, GNA13, OBI1, ZSCAN21, METTL18, LNX2, CMTR2, ZNF140, VDAC1, HSPE1-MOB4, ZFP69,
ZNF625-ZNF20, TRIAP1, HMGN1, SRXN1, HARS2, RANBP6, ZBED8, NTAQ1, IMMT, CCT4, MNAT1, MRPS31P4, RBM27, ZNF443, LIPT2, COX10, ATP5PB, NUDT12, ATP5F1B, COIL, ATF1, NUP58, XRCC5, C8orf76, DNAJA2,
HLTF, AFG3L2, MED30, CUL2, R3HCC1L, SCYL2, AAGAB, ZNF670, NOL10, DNAJC25, LRRC40, AIMP1, NUDT4B, NUDT4P2, ZNF17, CCT5, BUB1B, CKAP2, UTP14A, SUMO1, EMC2, MCMBP, UMAD1, PSMD12, EPRS1,
PPA1, TASP1, ERH, RFC5, CAND1, GLRX3, CDK7, FAM20B, NKRF, FIGNL1, ASS1P12, DDX20, PRMT3, DDX21, ALKBH2, POLR3F, CEBPG, GZF1, CDK1, DONSON, SMG8, GTF2H1, DBF4, TXNDC9, PDIK1L
